Organism: Homo sapiens
Source: DGIdb

Targets (11):
- ALDH1A1 (aldehyde dehydrogenase 1 family member A1): DTC
- ALOX12 (arachidonate 12-lipoxygenase, 12S type): DTC
- ALOX15 (arachidonate 15-lipoxygenase): DTC
- BLM (BLM RecQ like helicase): DTC
- CYP3A4 (cytochrome P450 family 3 subfamily A member 4): DTC
- HPGD (15-hydroxyprostaglandin dehydrogenase): DTC
- HSD17B10 (hydroxysteroid 17-beta dehydrogenase 10): DTC
- KAT2A (lysine acetyltransferase 2A): DTC
- POLK (DNA polymerase kappa): DTC
- USP1 (ubiquitin specific peptidase 1): DTC
- VDR (vitamin D receptor): DTC

Compound: 5,7-DIHYDROXYISOFLAVONE
